ISOGUVACINE
Homo sapiens, Probes & Drugs

Targets (22):
- GABRB2 (gamma-aminobutyric acid type A receptor subunit beta2): biochemical pActivity 7.26
- GABRP (gamma-aminobutyric acid type A receptor subunit pi): biochemical pActivity 7.26
- GABRB1 (gamma-aminobutyric acid type A receptor subunit beta1): biochemical pActivity 7.26
- GABRD (gamma-aminobutyric acid type A receptor subunit delta): biochemical pActivity 7.26
- GABRA4 (gamma-aminobutyric acid type A receptor subunit alpha4): biochemical pActivity 7.26
- GABRG1 (gamma-aminobutyric acid type A receptor subunit gamma1): biochemical pActivity 7.26
- GABRA2 (gamma-aminobutyric acid type A receptor subunit alpha2): biochemical pActivity 7.26
- GABRE (gamma-aminobutyric acid type A receptor subunit epsilon): biochemical pActivity 7.26
- GABRR1 (gamma-aminobutyric acid type A receptor subunit rho1): partial agonist; biochemical pActivity 4.41
- GABRR2 (gamma-aminobutyric acid type A receptor subunit rho2): partial agonist
- GABRA5 (gamma-aminobutyric acid type A receptor subunit alpha5): biochemical pActivity 7.26
- GABRG2 (gamma-aminobutyric acid type A receptor subunit gamma2): biochemical pActivity 7.26
- LMNA (lamin A/C): biochemical pActivity 5.2
- GABRB3 (gamma-aminobutyric acid type A receptor subunit beta3): biochemical pActivity 7.26
- GABRR3 (gamma-aminobutyric acid type A receptor subunit rho3): partial agonist
- GABRA1 (gamma-aminobutyric acid type A receptor subunit alpha1): biochemical pActivity 7.26
- GABRQ (gamma-aminobutyric acid type A receptor subunit theta): biochemical pActivity 7.26
- BLM (BLM RecQ like helicase): biochemical pActivity 8.49
- GABRA3 (gamma-aminobutyric acid type A receptor subunit alpha3): biochemical pActivity 7.26
- GABRA6 (gamma-aminobutyric acid type A receptor subunit alpha6): biochemical pActivity 7.26
- TSHR (thyroid stimulating hormone receptor): biochemical pActivity 4.6
- GABRG3 (gamma-aminobutyric acid type A receptor subunit gamma3): biochemical pActivity 7.26
